# 2-(3-amino-3-carboxypropyl)histidine synthase complex

Organism: Mus musculus
Source: Gene Ontology annotations
Aspect: cellular component
Evidence codes: IDA direct assay; ISS sequence or structural similarity

A protein complex capable of catalysing the transfer of the 3-amino-3-carboxypropyl group from S-adenosyl-L-methionine (SAM) to the histidine residue of translation elongation factor 2 (EF2), which is the first step in the biosynthesis of diphthamide. The complex is a Dph2 homodimer in archaea and a Dph1-Dph2 heterodimer in eukaryotes.

Genes annotated directly (2):
- Dph2 (DPH2 homolog): part of, IDA PMID:15485916; ISS
- Dph1 (diphthamide biosynthesis 1): part of, IDA PMID:15485916; ISS

Identifier: GO:0120513
Synonyms: Dph1-Dph2 complex
Parent terms: is a transferase complex
